Organism: Homo sapiens
Source: Enrichr library Rare Diseases AutoRIF Gene Lists
Set type: genes associated with a disease
Resource: https://amp.pharm.mssm.edu/geneshot/

Genes (104):
ITCH NEDD4 IL10 TF POLE IRF3 F3 PIP MAL TLR3 CASP3 NGF FAS CCL5 KIT PREP BAD DPT CFP ISG15 CD4 CASP1 STAT1 AGA FRY
BAX IDE LEP MOK INS APCS MSC NTS MARS1 MIF SST CPE CCL3 CHAD VIP RIGI MX1 CXCL10 BOLL C6 IL2 FOS CXCR4 TNR CBLIF
APC CA1 NOS2 F2 TBK1 PRKN SARS1 SRI SMS PALM CD69 CA2 PLG TNF SAG CD19 HDC C3 ARC MIP GLA GAN TLE5 TG KY
TTPA IFIT2 AFP MBP BACE1 CHAT CA3 NPS TANK TAT MNT CAPS RIDA ZAN CD80 CAD TDH CAST COIL IL6 HLA-G REN C2 GPI PML
GFAP SP2 STAT2 CAV2

Gene set: Rabies
